# vascular calcification

Organism: Homo sapiens
Source: Harmonizome dataset HPO Gene-Disease Associations
Set type: phenotype
Association: gene-phenotype associations by mapping disease genes to disease phenotypes
Measurement: association by data aggregation

Abnormal calcification of the vasculature. (Human Phenotype Ontology, HP_0004934)

Genes (10):
- ABCC6 (ATP binding cassette subfamily C member 6)
- ENPP1 (ectonucleotide pyrophosphatase/phosphodiesterase 1)
- FGF23 (fibroblast growth factor 23)
- GALNT3 (polypeptide N-acetylgalactosaminyltransferase 3)
- GBA1 (glucosylceramidase beta 1)
- HGD (homogentisate 1,2-dioxygenase)
- KL (klotho)
- NT5E (5'-nucleotidase ecto)
- SLC20A2 (solute carrier family 20 member 2)
- SMAD6 (SMAD family member 6)

Link: http://compbio.charite.de/hpoweb/showterm?id=HP:0004934
